Organism: Mus musculus
Source: Mouse Genome Informatics, Mammalian Phenotype annotations of single-gene genotypes

Genes whose perturbation gives this phenotype (10):
- Sptssb (serine palmitoyltransferase, small subunit B): Sptssb<Tvrm122>/Sptssb<Tvrm122> PMID:26438849
- Ireb2 (iron responsive element binding protein 2): Ireb2<tm1.1Eal>/Ireb2<tm1.1Eal> PMID:24896637
- Bicd2 (BICD cargo adaptor 2): Bicd2<tm1.1Hgrd>/Bicd2<tm1.1Hgrd> PMID:24614806
- Eif2b5 (eukaryotic translation initiation factor 2B, subunit 5 epsilon): Eif2b5<tm1.1Vdk>/Eif2b5<tm1.1Vdk> PMID:26974157
- Plp1 (proteolipid protein (myelin) 1): Plp1<tm1Gow>/Y PMID:10818135; Plp1<tm1.1Gow>/Y PMID:10818135
- Gnptab (N-acetylglucosamine-1-phosphate transferase, alpha and beta subunits): Gnptab<nym>/Gnptab<nym> PMID:25107912
- Eif2b4 (eukaryotic translation initiation factor 2B, subunit 4 delta): Eif2b4<tm1.1Vdk>/Eif2b4<tm1.1Vdk> PMID:26974157
- Mbp (myelin basic protein): Mbp<jve>/Mbp<jve> PMID:25708149
- Gjc2 (gap junction protein, gamma 2): Gjc2<tm1(EGFP)Kwi>/Gjc2<tm1(EGFP)Kwi> PMID:21750683; Gjc2<tm2.1Kwi>/Gjc2<tm2.1Kwi> PMID:21750683
- Ppt2 (palmitoyl-protein thioesterase 2): Ppt2<tm1Hof>/Ppt2<tm1Hof> PMID:14528005

Further genes annotated to more specific terms (3):
Canx Robo2 Shank3

Phenotype: abnormal cerebellum white matter morphology
any structural anomaly in the region of the cerebellum consisting of myelinated axons lying deep to the granule cell layer, excluding the deep cerebellar nuclei and the cerebellar peduncles
Identifier: MP:0009978
Parent terms: is a abnormal cerebellum morphology; is a abnormal brain white matter morphology
Child terms with annotated genes: abnormal cerebellar peduncle morphology (3)
